Disease: X-linked properdin deficiency
Species: Xenopus laevis
Database: Alliance of Genome Resources disease annotations
Description: A complement deficiency characterized by decreased plasma levels of complement factor properdin and increased susceptibility to Neisseria species infections that has material basis in homozygous or hemizygous mutation in PFC on chromosome Xp11.23.
Identifier: DOID:0111768
Synonyms: CFPD; CFP-RELATED CONDITION; complement factor properdin deficiency; PFD; properdin deficiency, type 1; Properdin Deficiency, Type I
Parent terms: is a X-linked recessive disease; is a complement deficiency
Evidence codes: IEA electronic annotation

Associated genes (1):
- cfp.L (complement factor properdin L homeolog): implicated via orthology, IEA based on CFP (Hsa)
